Organism: Homo sapiens
Source: Harmonizome dataset HMDB Metabolites of Enzymes
Set type: metabolite
Association: protein-metabolite associations by manual literature curation
Measurement: association by literature curation

Genes (77):
SCGB1A1, PITPNM1, PLA2G3, PLA2G5, LCAT, LPCAT1, ATP8B1, BDH1, PITPNM3, LYPLA1, ATP8B3, LPCAT3, ATP11B, PITPNB, CLC, PLD1, PLSCR4, MOGAT2, PLA2G4E, PITPNA, ATP8A2, PLA2G4B, ABCB4, ATP10D, PTDSS1,
PITPNM2, ATP11A, PNPLA6, PCTP, PLA2G15, PLA2G2D, PLSCR2, PLD6, PLCD3, PLA2G12A, PLSCR5, PLD3, PLA2G2C, LYPLA2, CHPT1, PLA2G12B, PLA2G4D, PCYT1A, PLA2G4F, PLA2G4A, ATP11C, PCYT1B, PEBP1, APOA5, ATP8A1,
PEBP4, ATP10A, LRAT, PLA2G10, PLA2G2A, CHKA, ATP8B2, PLTP, PLA2G6, PLA2G1B, CEPT1, PLA2G4C, PLA2G2E, ARFGAP1, PLA2G2F, LPCAT2, SGMS1, ATP8B4, PLB1, PLD2, ATP9A, PEMT, PLSCR1, PLSCR3, ATP10B,
SGMS2, PLD4

Gene set: PC(14:0/20:3(5Z,8Z,11Z))
Link: http://www.hmdb.ca/metabolites/HMDB07881
